# PS(18:2(9Z,12Z)/18:2(9Z,12Z))

Organism: Homo sapiens
Source: Harmonizome dataset HMDB Metabolites of Enzymes
Set type: metabolite
Association: protein-metabolite associations by manual literature curation
Measurement: association by literature curation

Genes (39):
ANXA9, ATP8A1, ATRX, CAVIN2, CAVIN3, CPNE1, CPNE6, CXCL16, DGKA, DGKB, DGKD, DGKG, FNBP1, FNBP1L, INPPL1, JMJD6, MFGE8, MOGAT2, PIK3C2A, PISD, PLA1A, PLA2G10, PLCD3, PLSCR1, PLSCR2,
PLSCR3, PLSCR4, PLSCR5, PRKCA, PTDSS1, PTDSS2, SCARB1, SCIN, SERINC1, SERINC4, SERINC5, SMPD3, SMPD4, TRIP10

Link: http://www.hmdb.ca/metabolites/HMDB12402
